developmental and epileptic encephalopathy 67
Homo sapiens, Alliance of Genome Resources disease annotations

A developmental and epileptic encephalopathy characterized by onset in the first months of lifes of seizures, global developmental delay with impaired motor and intellectual development, poor or absent speech, movement disorders, and stereotypic or autistic behavior that has material basis in heterozygous mutation in the CUX2 gene on chromosome 12q24.11-q24.12.

Identifier: DOID:0112203
Synonyms: CUX2-related condition; DEE67; early infantile epileptic encephalopathy 67; EIEE67
Parent terms: is a early infantile epileptic encephalopathy; is a autosomal dominant disease; is a developmental and epileptic encephalopathy
Evidence codes: IAGP association of genotype and phenotype

Associated genes (1):
- CUX2 (cut like homeobox 2): implicated, IAGP
